# presynapse assembly

Organism: Rattus norvegicus
Source: Gene Ontology annotations
Aspect: biological process
Evidence codes: EXP inferred from experiment; IDA direct assay; IEA electronic annotation; IMP mutant phenotype; ISO sequence orthology

The aggregation, arrangement and bonding together of a set of components to form a presynapse.

Genes annotated directly (12):
- Fzd5 (frizzled class receptor 5): involved in, EXP (occurs in glutamatergic synapse; occurs in hippocampal formation) PMID:20530549; IDA (occurs in glutamatergic synapse; occurs in hippocampal formation) PMID:20530549; IMP (occurs in glutamatergic synapse; occurs in hippocampal formation) PMID:20530549
- Nrxn1 (neurexin 1): involved in, EXP (occurs in cerebellum) PMID:12796785; EXP (occurs in hippocampal formation) PMID:12796785; IDA (occurs in cerebellum) PMID:12796785; IDA (occurs in hippocampal formation) PMID:12796785; 3 more
- Nlgn2 (neuroligin 2): acts upstream of or within, ISO
- Sdcbp (syndecan binding protein): involved in, IDA (occurs in cerebral cortex) PMID:19915143; IMP (occurs in cerebral cortex) PMID:19915143
- Efnb1 (ephrin B1): involved in, IDA (occurs in glutamatergic synapse; occurs in neocortex) PMID:19915143; IMP (occurs in glutamatergic synapse; occurs in neocortex) PMID:19915143
- Ptprd (protein tyrosine phosphatase, receptor type, D): involved in, IEA; ISO
- Efnb2 (ephrin B2): involved in, IDA (occurs in glutamatergic synapse; occurs in hippocampal formation) PMID:19915143; IMP (occurs in glutamatergic synapse; occurs in hippocampal formation) PMID:19915143
- Dvl1 (dishevelled segment polarity protein 1): involved in, IEA; ISO
- Cadm1 (cell adhesion molecule 1): involved in, ISO
- Cntn5 (contactin 5): involved in, IEA; ISO
- Mdga1 (MAM domain containing glycosylphosphatidylinositol anchor 1): acts upstream of or within, ISO
- Ptprs (protein tyrosine phosphatase, receptor type, S): involved in, EXP (occurs in glutamatergic synapse; occurs in hippocampal formation) PMID:21262467; IDA (occurs in glutamatergic synapse; occurs in hippocampal formation) PMID:21262467; IMP (occurs in glutamatergic synapse; occurs in hippocampal formation) PMID:21262467

Further genes annotated to more specific terms (8):
Bsn Il1rapl1 Lrp4 Nlgn1 Nlgn3 Pcdh17 Pclo Pten

Identifier: GO:0099054
Synonyms: presynapse biogenesis; presynaptic terminal assembly
Parent terms: is a cellular component assembly; is a presynapse organization; part of synapse assembly
Child terms with annotated genes: presynaptic membrane assembly (8); presynaptic active zone assembly (3)
